Gene list: PEO4
Species: Homo sapiens
Database: Enrichr library DepMap CRISPR GeneDependency CellLines 2023
Set type: genes whose CRISPR knockout reduces the fitness of a cancer cell line
Resource: https://depmap.org/

Genes (482):
AARS2, ACAD9, ACAP3, ADAM21, ADAMTS3, ADRM1, AGAP2, AK2, AKIRIN1, AKR1B15, AMY2A, ANAPC13, ANKRD11, ANKRD31, ANKRD36, ANKRD65, ANP32A, AP1G2, ARHGAP29, ARID2, ARL16, ARPC2, ASH1L, ASS1, ATG3,
ATP11B, ATP23, ATP5IF1, ATXN7L3, AUP1, AURKAIP1, AVPR1A, B4GAT1, BARD1, BAZ1B, BIRC2, BIRC6, BMPR1A, BRD2, BRMS1, BRPF1, C14orf119, C17orf58, C1orf122, C1QBP, C1QTNF4, C22orf39, CAB39, CACYBP, CAND1,
CANT1, CARM1, CARS2, CASC3, CBX1, CCDC12, CCDC137, CCDC51, CCDC87, CCNB1IP1, CD276, CD46, CD7, CDCA3, CEACAM6, CENPX, CEP131, CEP97, CEPT1, CHKA, CITED4, CKS2, CLDN6, CNFN, CNOT9,
COA3, COCH, COG2, COMTD1, COP1, COX14, COX19, COX4I1, COXFA4, CPAP, CRYGD, CSNK1D, CTXN1, CWC25, CWF19L1, CYC1, CYP3A43, CYTH1, DCAF6, DCP2, DEFB129, DGCR6, DHRS1, DHX35, DHX40,
DLST, DNAJB11, DNAJB12, DNAJB6, DNAJC30, DOCK6, DPH1, DPM3, DQX1, DRAP1, DUSP22, DUXA, DVL1, E2F3, EAF1, EDC4, EEF1A1, EEF1AKMT2, EEF1AKMT3, EFR3A, EGR2, EIF1AY, EIF5AL1, EMC8, ENDOG,
ENDOV, ENPP7, EPM2AIP1, ERBB2, ESCO2, ESR1, EXOC8, FAAP100, FAAP20, FAM168A, FAM220A, FAM25A, FAM50A, FAM89B, FAR2, FASN, FBXL6, FBXO36, FCGR1A, FERMT2, FIMP1, FUBP1, GGN, GMNN, GOT2,
GPATCH1, GRAP, GSDMB, H1-2, H2AC25, H2AC7, H2AC8, H2BC17, H3-3B, HAPSTR1, HBS1L, HCFC1R1, HEXIM1, HIF1AN, HIKESHI, HIPK1, HLA-B, HLA-C, HMCN1, HNF1B, HNRNPA1, HNRNPA1L2, HNRNPA3, HNRNPH3, HNRNPUL2,
HSF1, HUS1, HYDIN, ICE2, IER3IP1, ILRUN, IMMT, INHBE, INTS10, INTS13, INTS14, INTS15, INTS4, IQGAP1, ITGB5, JMJD6, JMJD8, JUNB, KDM8, KHDC4, KIF1A, KIF22, KIF2C, KLF16, KLF5,
KLHL11, KMT2A, KMT2D, KPNA2, KRAS, KRT8, KRTAP10-9, KRTAP21-1, KRTAP4-5, KRTAP4-9, KRTAP5-1, KRTAP5-3, KRTAP9-6, LAMTOR4, LARP6, LCE1F, LCE2C, LCE3A, LDB1, LENG1, LENG8, LGALS3BP, LIN54, LIN9, LIPT1,
LLPH, LMNB1, LOXL3, LST1, LTB4R, LUC7L2, LYPD4, MAP3K11, MAPK15, MAPRE1, MARK2, MBTD1, MCCD1, MEIOC, MEIS1, MEN1, METTL1, METTL15, METTL17, METTL23, MEX3A, MFSD11, MIB1, MIOS, MKLN1,
MRGPRX3, MRPL18, MRPL19, MRPL20, MRPL40, MRPL58, MRPS28, MRPS7, MSL1, MTERF3, MTRF1L, MUS81, MXRA7, MYL6, MYO1H, NAALADL1, NACA2, NAPRT, NCOA4, NDE1, NDUFA6, NDUFB1, NDUFS3, NDUFV1, NEUROG3,
NFATC2IP, NFE2L3, NFKBIE, NFRKB, NFYA, NIPBL, NME2, NOSIP, NPB, NPM1, NRDC, NSMCE1, NSMCE2, NSMCE4A, NSRP1, NUDT16L1, NUP188, NUP35, NUP58, NXT1, OLA1, ORC3, P2RX2, P4HB, PARN,
PARP6, PAX8, PAXIP1, PBX2, PC, PCMTD1, PCNX3, PDCD5, PDCD6, PDK2, PDPR, PDZD4, PGLS, PIK3CA, PLEKHM1, PLG, POFUT4, POLD4, POLE3, POLR3D, PPP6R3, PRDX2, PROB1, PRPF39, PRRC2A,
PSMG1, PTK2, PTMS, PUM2, RAB18, RAB7A, RAC3, RALBP1, RANBP9, RASGRP2, RBM10, RBM15, RBM4B, RELA, REV3L, RFC1, RGP1, RHBDF1, RHPN1, RILP, RIN1, RMI2, RNF168, RNF19A, RNF212B,
RNF31, RPL13A, RPL15, RPL21, RPL23A, RPL35A, RPL36A, RPL6, RPL7L1, RPS10, RPS2, RPSA, RRAGA, RRN3, RSAD1, RSPH9, RSRC2, SAP130, SCNM1, SCYL1, SDHAF2, SEC62, SELENOH, SEPHS2, SETD5,
SFTA2, SHLD2, SINHCAF, SLC25A10, SLC29A2, SLC2A1, SLC33A1, SLC4A7, SLF2, SMARCA4, SMG1, SNRNP48, SNRPA, SNRPD3, SNX32, SOS1, SOWAHC, SOX30, SPAG5, SPCS1, SPIC, SPRR1B, SPTSSA, SREK1, SRRM2,
SRSF9, STRIP1, STX4, STXBP3, SUMO2, SVBP, SYNCRIP, SYNPO2L, TACC3, TADA2A, TAF1D, TAFAZZIN, TAS2R10, TAX1BP3, TBC1D10C, TCERG1, TEN1, TEPSIN, TEX44, TEX46, TFAP4, THOC6, TIGD1, TIGD3, TIPARP,
TM2D1, TMEM11, TMEM167A, TMEM276, TMEM41B, TMEM50B, TOR2A, TRAF2, TRIM47, TRIM61, TRNAU1AP, TSC22D2, TSGA10, TSPAN31, TTC9C, TUBB2B, TWF1, TXNRD1, UBAP2L, UBC, UBE2O, UBE2S, UBE2V1, UCHL5, UGT2B15,
UNC50, UQCC3, USB1, USP1, USP17L10, USP18, USP34, VCL, VDAC2, VEZF1, VPS4B, VPS54, VTI1B, WAC, WDR36, WDR70, WT1, YAP1, YWHAZ, ZACN, ZC3H13, ZFP36L1, ZFP36L2, ZFR, ZGPAT,
ZNF143, ZNF208, ZNF511, ZNF658, ZNF69, ZNHIT1, ZNRD2
